GO term: positive regulation of dendritic spine morphogenesis
Species: Danio rerio
Database: Gene Ontology annotations
Description: Any process that increases the rate, frequency, or extent of dendritic spine morphogenesis, the process in which the anatomical structures of a dendritic spine are generated and organized. A dendritic spine is a protrusion from a dendrite and a specialized subcellular compartment involved in synaptic transmission.
Identifier: GO:0061003
Parent terms: is a positive regulation of neuron projection development; is a positive regulation of dendrite morphogenesis; is a positive regulation of dendritic spine development; is a regulation of dendritic spine morphogenesis
Regulates: positively regulates dendritic spine morphogenesis
Aspect: biological process
Evidence codes: ISS sequence or structural similarity

Genes annotated directly (1):
- caprin2 (caprin family member 2): involved in, ISS
